microRNA set: DNA-N1-methyladenine dioxygenase activity (GO:0043734)
Species: Homo sapiens
Database: miEAA, GO Annotations indirect mature

microRNAs (38):
hsa-let-7b-5p, hsa-miR-1225-3p, hsa-miR-1233-3p, hsa-miR-127-5p, hsa-miR-1273h-5p, hsa-miR-30b-3p, hsa-miR-30c-1-3p, hsa-miR-30c-2-3p, hsa-miR-3122, hsa-miR-3689a-3p, hsa-miR-3689b-3p, hsa-miR-3689c, hsa-miR-3913-5p, hsa-miR-3928-5p, hsa-miR-4266, hsa-miR-450a-1-3p, hsa-miR-4641, hsa-miR-4695-5p, hsa-miR-4738-5p, hsa-miR-4768-3p, hsa-miR-4768-5p, hsa-miR-4779, hsa-miR-6134, hsa-miR-6513-5p, hsa-miR-6731-5p,
hsa-miR-6779-5p, hsa-miR-6780a-5p, hsa-miR-6788-5p, hsa-miR-6806-3p, hsa-miR-6807-5p, hsa-miR-6833-3p, hsa-miR-6873-3p, hsa-miR-6878-5p, hsa-miR-7977, hsa-miR-8060, hsa-miR-8085, hsa-miR-887-5p, hsa-miR-942-5p
